# ZNF292 (zinc finger protein 292)

Organism: Homo sapiens
Source: TFLink, small- and large-scale evidence

Targets (21):
- ADA (adenosine deaminase)
- AGMAT (agmatinase (putative))
- C6orf141 (chromosome 6 open reading frame 141)
- COQ10A (coenzyme Q10A)
- DAGLB (diacylglycerol lipase beta)
- DVL2 (dishevelled segment polarity protein 2)
- FES (FES proto-oncogene, tyrosine kinase)
- HAPLN2 (hyaluronan and proteoglycan link protein 2)
- LAMP1 (lysosome associated membrane protein 1)
- MB (myoglobin)
- MED21 (mediator complex subunit 21)
- MTFMT (mitochondrial methionyl-tRNA formyltransferase)
- MTO1 (mitochondrial tRNA translation optimization 1)
- NOL6 (nucleolar protein 6)
- QSER1 (glutamine and serine rich 1)
- RND1 (Rho family GTPase 1)
- RPL36 (ribosomal protein L36)
- SLC15A1 (solute carrier family 15 member 1)
- TNFRSF12A (TNF receptor superfamily member 12A)
- TRIM15 (tripartite motif containing 15)
- TTC1 (tetratricopeptide repeat domain 1)
